Organism: Homo sapiens
Source: TFLink, small- and large-scale evidence (part 3 of 4)

Targets, continued:
NOX4, AOX1, TMOD2, SRI, SURF2, LGALS8, AIFM2, CCR9, COX14, FIMP1, TRAF1, SLC7A11, SYNRG, CLIC4, RPA3, FOXH1, ZCCHC2, ERCC8, WDR27, MEN1, TBX10, RPP40, KMT2E, KIAA0586, MRTFA,
SH3TC1, VPS4A, PFKFB3, GAL3ST4, CCT6B, ELL3, TOLLIP, ODAD3, MBLAC2, SYT12, BAG2, IGFL4, ITK, ZNF830, REEP2, UGDH, SPCS1, PPIH, TNNI3, HBZ, SH3GLB2, FERMT3, CDC45, SLC39A14, SLC22A31,
ACO1, EHF, ERVFRD-1, FRMD5, DSE, ELOVL1, MTERF3, NAPB, ZMYM5, PKP4, TRAPPC11, TMEM14B, EEF1A1, PSMD3, CTHRC1, RPL37, BIN3, GPCPD1, IER3, LOC402624, CCL22, CNTD1, LRRD1, RDX, RUVBL1,
MGST3, RPN1, GTF2H3, PARP9, CHTOP, TMUB2, ALG5, SCAMP3, ALDH4A1, LMAN2L, SHISA7, GIPC1, SCAND3, KIAA0232, RFTN1, PLEKHA2, CNTRL, TTLL7, KCNH6, POR, SEZ6L2, KLHL7, RBM48, RARS1, SFT2D3,
ARL8A, SLC17A5, RFC3, ETNK1, FAM221B, DAND5, MYL12B, POLR2L, COXFA4L2, AGTPBP1, GPC2, FBXO32, BTBD8, DNAJC13, HSDL1, FGF8, ZNF789, MALT1, PIK3C2A, FBXO31, SWSAP1, IKZF4, GSAP, ZNF706, RNF40,
ZMYND19, NAA30, CKAP2L, ZNF200, CCDC125, UPRT, HDGFL2, POLR2A, COMMD8, BCL2L2, HOXC6, PTBP1, PLEC, CYB5R1, PDLIM7, ATP6V1G1, ELMOD3, ILDR2, KCTD12, PPP1R10, GPR21, TUBB4A, TMEM63A, MIER2, NLK,
SIGLEC6, CREB3L4, SSC5D, PHF12, TDRP, TUBB2A, RYK, KMT2C, TCFL5, TRIM8, PPP4C, CD4, SGF29, CDK17, UBE3B, RPL29, ZNF793, MLXIP, GUF1, ROBO3, PITPNC1, OST4, ACOX3, TRAJ49, C7orf25,
DUSP14, ZNF770, GLI4, AIG1, PRKCSH, DCTN2, ANXA7, NDUFV1, UGGT2, PMVK, ERV3-1, DOCK11, ULBP2, TBC1D10C, ABCA5, MFSD11, RPRML, REC8, TULP3, CCT7, EMC2, MKNK1, KIF26B, SGO1, DDB2,
ZNF878, TSHR, GPR137C, DCAKD, KIF21A, SLC25A19, MAD2L2, PRDX2, EZH2, DYSF, CHMP4A, PADI4, KIAA2013, RGS16, GRSF1, HES4, NLRP12, RBMXL1, SCYL1, GPR137, FOXA1, ACOT11, PGAM5, JMJD1C, STPG1,
CREBBP, FGF18, AAAS, LEO1, CENPN, SKA2, MYBPC2, MAP3K5, MFAP3L, TAS1R3, KCNJ8, CLNS1A, PDHA1, DCP2, ZNF8, CCDC42, ZNF174, ADCY3, HNRNPF, OR2V1, TINF2, SETD7, ZBTB43, CYB5A, SLC12A2,
CENPS-CORT, POLR2H, ARL6IP6, SCN8A, ZNF711, TM9SF4, TAF2, CYBRD1, NFKBIB, CNIH1, PLEKHM1, SERTAD2, GAREM1, MED18, SPEN, GEMIN4, LRRC43, PEX11B, UBAC2, TAF1, ELAVL1, STARD5, CELF6, WDR45B, SEH1L,
P2RY11, SLC25A28, TMEM9B, PINLYP, RC3H2, MYB, ERFL, RNASE1, TMEM33, LRRC8A, TFCP2, VEZT, TTC16, MFAP3, OS9, DHX29, PKMYT1, TJP1, INTS5, FBXO38, ABHD15, COLGALT1, STXBP5, PGP, SH2D7,
SLC39A7, KCNT1, SLC41A2, LDAH, ACSL4, HELT, GYS1, MPIG6B, BTBD19, TTBK1, EXO5, SFXN3, PIAS3, CLCN5, CPSF1, CCDC50, CD80, CAMK2G, PACSIN1, TRNT1, ARPC1B, SCRN3, SLC52A2, ZNF79, HNRNPL,
MACC1, PXN, EMC7, TLE6, RRM2B, SQLE, CRIPAK, HECTD1, OVCA2, AP3S1, FOXK1, CASS4, NCK2, GDF15, DND1, GGA1, REPS2, SHISA4, H2AC7, FBL, GALNT18, PDZK1IP1, CD276, PHKA2, VAX2,
NOPCHAP1, HOXA6, BRD4, PRKAB1, EPHB6, CELF1, BRSK1, SCFD1, NFYB, POP5, SERAC1, DEXI, CPPED1, TMEM98, TLCD4, CXorf58, TIA1, CHD2, PDCL, NOD1, P3H1, PLCD3, DHRS1, FYCO1, QRICH1,
COG4, RALA, ALMS1, JMJD6, CRIP2, COL11A2, PNPO, ATR, THBS3, HTR5A, MISP3, ZNF766, IMPA1, CREB3L1, UBE2J2, RBM5, SOST, ARK2N, SNRNP48, HIF1A, CELA2A, ERC1, SEC61A1, ASDURF, KANK2,
SLC22A4, PIGT, TNRC18, ABCF1, PITPNB, PRTFDC1, FGFRL1, POLR2J, DOP1A, COG7, TEX10, FAM78B, KCTD18, AURKAIP1, PAPSS1, MPP3, SLC25A51, ZNF215, CTNNAL1, TMEM218, POLR1B, SYNGR4, VIM, RTF2, TBC1D25,
GPR158, CDA, GRM8, FKBP1B, ELOVL2, LMNA, SLC7A5, NDUFAF6, APRT, ISCU, TTC33, PCYOX1, ZFP14, CD274, PPA2, ALDOA, TSEN54, C12orf42, ATG4A, GORASP2, APC2, NUDT13, PLEKHA4, EFHB, ATP5F1B,
LIN37, ACSF2, SUFU, GPKOW, CSAD, MAMSTR, USH1G, UPP2, KLHL42, WASHC3, TRAJ19, CDK5R1, DKC1, FAM53A, ZNF628, HLA-DRB5, FLNC, CCSER2, ATP2B1, GSTP1, ADARB1, IGFBP4, LGR4, TEX19, RAB42,
DNASE1L2, NUBP2, ZNF558, METTL15, TUBGCP3, CCDC163, BAIAP2L1, GNAI3, GLB1L, POLR2J3, FITM2, SPAG16, PHLPP2, TM9SF1, UBAP1, ZC3H4, GTF2I, WDR90, MUC13, SLC25A16, COA4, TP63, POLR1C, ADAM15, CCT5,
NOL10, DENND4A, TAF7, DNAI7, SERINC3, PDCL2, AP5Z1, MRPL42, HCFC1, RNF169, ARGLU1, PPFIA1, ALAD, ATAD2, SYS1-DBNDD2, NT5DC2, KCNJ10, CFAP96, NIP7, PTPRJ, TROAP, SHARPIN, FBXO9, NFE2L2, DISP2,
NFKBIZ, JMY, PTPRM, DIPK1A, TLR1, TUT7, MRTO4, MCMBP, SNX9, ZNF609, LHX3, LRRC58, HBQ1, TMED2, FZD7, CIP2A, DDX21, RANBP10, HGFAC, ZNF433, STX8, ZFP82, HDAC8, NRDC, IPO7,
ECSIT, ZNF219, NT5C3A, H2BC15, KANSL2, TBL1XR1, TSLIG3B, ACY3, HOXB5, DERPC, DOCK10, AGBL5, CFAP58, CNNM2, PRPF4, CHD1L, AGBL3, SPRING, LACTB, TASOR2, STAM, HEBP2, FBXO8, FARSA, MRM2,
MTM1, SYNPO2, INSRR, RSPRY1, AGR2, ANO10, MAPK11, ATP6V1C1, NR4A2, DYNLT2, TSNAX, TPPP2, CREG1, EIF3E, TMC7, UBXN4, GARS1, DAAM1, NARF, PSMB6, STARD3, MTBP, H1-3, NEDD9, TMC4,
SIRT1, SPATA2L, CASP8, HMGB2, SRRM1, BICD1, APH1A, CRB2, CDC37, DCBLD2, STOM, FABP5, CRLF3, PDCL3, RNF19A, EIF4EBP1, RPF2, SLC25A39, ZDHHC16, GATB, NAE1, RAB34, PRKDC, GRINA, CALR3,
MISP, NCR3LG1, DNAAF6, ZNF581, DYNC2I1, MRPS15, HADH, RABAC1, RANBP9, SH2D4B, NPAS1, MRPS35, IRF2, P2RY2, RIOX1, TRAJ56, ELAC2, GMFG, SERPINB6, LRCH4, ATP6V0E1, ICAM2, RFX2, FBXL16, STKLD1,
MCIDAS, BANF1, CCNT1, MPPE1, CDON, TICRR, TRIM26, NDEL1, TXNDC17, EIF2AK2, PTGR2, ANO8, ATP23, DPH1, NANP, RAB24, NSDHL, SRRM2, CA11, PTCD1, WDR33, ZBED6, RBAK-RBAKDN, PPCS, GDPD5,
PTGES3L, RFX7, CSPG4, SMAD7, PPP5C, SMAGP, G6PD, MARS1, HOXD3, SEPTIN5, FAM47E, IFRD2, ESR1, ARMH1, KIF11, ACTL8, INSIG2, PPP4R3A, SOX18, ANKRD12, GPD1, FAM114A2, SP8, CTTN, IFT38,
DNAAF3, ATP6V1D, RAD51B, SLC22A15, ZNF746, PPP3CC, PPP1R2, YJU2, FIBCD1, ANLN, WDR87, HNRNPUL1, ZNF512, RAB1B, METTL1, CRBN, KLHL20, TRIM66, SLIRP-OT1, TMED7, PRIM1, ZUP1, EFNA3, SLC50A1, CCDC144NL,
PIEZO1, NFIX, SLC16A3, NBEAL2, PNPT1, MAP2K1, GTPBP1, FAM174A, ISL2, C3orf38, GRK3, GOLGA8B, NUDT3, NUP37, FADS3, TNFRSF4, FAM161A, CERT1, CAND2, PAK4, ZNF627, HSPBAP1, ACTR6, TXNL1, CEP70,
HEATR1, PQBP1, ANAPC16, SLC68A1, CCDC92, ATP8B4, EXOC1, C1QTNF6, PPWD1, NOAZFP, NAXE, CCNC, ABCA3, ZNF526, GPR17, DMC1, SLC25A25, IGF2BP3, PINK1, LSM4, CINP, MAGEA8, MRPL10, ADAM28, ODF4,
APOC1, HIGD1A, YME1L1, NUDCD2, SLC18B1, FFAR1, NIBAN3, ZMIZ2, TNF, MINK1, PTCH1, GARRE1, TMEM8B, CALN1, SYNJ2, FAAP100, SLC38A6, MNX1, ZNF274, PDPK1, HINT2, C2orf42, ROGDI, NUDT8, ZKSCAN4,
GOLGA5, SPIDR, PLTP, SLC30A9, PRMT2IP, ABRAXAS2, SEPHS1, SLC14A1, ADAM17, DNAJC2, C8orf82, RBM43, ARMC6, NMT1, SYTL1, GPRC5C, GOSR1, SERHL2, ROMO1, MOB3C, RHOV, GAA, ADGRG3, TOPBP1, FHOD1,
RABGAP1, CD37, GGPS1, DNM2, NCAPH, PGGT1B, KAZALD1, GPR88, BBS7, CITED4, HAS3, TIPRL, CASP7, RHAG, C1R, MARK4, GAK, KLRG1, HAGH, TGS1, EARS2, AUH, CEACAM19, UTP3, WARS1,
LMBR1, ACAD9, UBA3, YWHAE, C19orf12, SH3GLB1, HMGCR, SEC13, DPY19L3, SLC26A1, ZNF584, DYRK3, FAM32A, CFAP69, ZNF335, PURG, TERF2, LAMB2, BAMBI, ELP3, HSPBP1, POMP, GBF1, PRKD3, TMEM204,
NUP214, IZUMO1, FHIP2B, UBXN10, PEX10, LRRC7, BORCS7-ASMT, FDPS, UBA52, MROH5, PDIA4, ZC3H13, ZNF691, IRF6, ASAH1, NPFF, TRMT1L, PHOSPHO1, AUP1, RPL10A, CRCP, NPHP1, KRT7, RNF2, TRIM13,
HMGN1, KPNA3, TBXAS1, NEMF, MCFD2, LRRC56, PRR16, LAMB1, ZNHIT2, DCAF1, ID3, NAA60, HNRNPLL, TRIO, THAP8, ESPN, TMEM87A, TMEM69, CHM, SLC29A2, SCCPDH, MPST, TMEM221, CWC27, CD47,
SPINT2, HOXC13, CCDC97, KLHL21, C3orf80, ECPAS, NTPCR, TCP1, NTMT1, CYB5D2, TMEM255B, CRIP1, NCAM2, PSMD1, SLC35B2, ATM, HOXB3, LANCL2, PROSER2, SPTLC2, FGGY, ENPP1, SEM1, SHLD2, MYO9A,
G6PC3, FAR1, CDC123, ST13, OTUD7A, DOCK8, CDCA5, CCNL1, GK5, PURB, ACAP3, MARF1, ZBTB18, MSL1, KXD1, TIPE1, COPS7A, ZNF709, RHEX, DOCK9, NDUFB6, VCAM1, NPEPL1, PLSCR1, CPEB3,
ZNF184, USP43, ST3GAL4, JUP, MRPS25, ALOX5, BLOC1S3, PDE6G, ZBTB40, SETD4, PINX1, PPP1R27, TMEM126B, HIBADH, NXNL2, IER5L, BAIAP3, RAB21, METTL8, SCML2, SERPINB9, MROH1, NFATC4, TARDBP, PCBD1,
LCNL1, COPB1, RMI2, SDHAF2, NES, INTS13, ESRRA, CCDC88B, HEATR5B, FAM241B, BCAP31, ALG12, NAALADL1, UNC45A, POLDIP3, GLYR1, C19orf47, CD58, MCF2L2, FBXL17, CATSPERQ, GAMT, SH3BGRL2, DRC12, PSMC6,
TVP23B, RPL12, CIMIP5, VEZF1, TRRAP, MICAL2, DAGLA, ISG20L2, FAHD2A, IL2RB, CHCHD7, NUP133, TSFM, SLC30A4, CHCHD5, CAVIN2, CLHC1, GEMIN2, BRIX1, CCDC8, CKB, FRS3, TRAJ46, LIMK2, RAB18,
POU3F2, ITGAE, C4orf46, HDGFL3, ZNF273, HCN3, CAPN10, CACFD1, MAMDC4, ZNF117, PHKG2, ST8SIA6, ACTN3, DRC8, PRG2, BCCIP, ATAT1, C5orf15, RSPO2, EIF4A1, ATG4C, GAPDHS, RBM25, RARA, RBL2,
AGPAT2, ANKRD34A, TMEM256-PLSCR3, BCL3, TMEM59, ITGB2, CARHSP1, PHF11, MTREX, ERI3, ECHDC2, TIMELESS, CBFA2T3, EDC4, GAS2L1, CDKL1, RPL3L, SPAST, ZWILCH, NXN, SLC25A13, DARS1, CROT, SSR3, DPM2,
HTATSF1, NAA38, SMIM38, ACVR2B, AK4, ADORA3, A1BG, CHST10, APEH, ZNHIT6, GORAB, FBXO6, ABHD16A, NEGR1, GCAT, MAP3K14, TRIM3, AP2S1, DDX5, SH3RF1, CDC42EP4, RAPGEF6, LRRC32, RSRC2, KIF1C,
CTBP2, NOP10, SPAG17, TLR5, UBXN1, HMGN3, KCTD15, RNF187, PRKAA1, RSBN1, PSMD12, ZP3, PDAP1, EMG1, HTATIP2, JARID2, UQCC3, C1orf159, EIF2AK1, APPL2, ARVCF, NME2, EGLN3, TBC1D30, UTP4,
ATP8B3, LMOD1, SPIN1, MYO16, TRIB2, IQCN, INTS9, MKRN2, UBE2R2, POLE2, ANAPC1, SIRT5, INO80C, DET1, METTL13, RPF1, ZNF496, EFCAB11, IFT70A, MRPL9, RSPH3, TRNAU1AP, ZCCHC9, STX7, ANXA1,
CHAF1B, PCSK4, SLC5A5, SSB, NDRG3, RALGPS2, CWC22, PLPPR3, NALF1, CD28, TOMM70, GHDC, NUP155, HMSD, CSTF3, H2BC13, SLC1A4, JUN, GPR162, MRPS30, CRK, GNAQ, MMAA, CORO1A, SNX10,
MYL6, CFAP206, NUF2, SNRPG, CYTH2, MALSU1, SLC71A1, PTPN7, ACP1, DPY19L4, HEXA, ZCCHC4, PDXK, CSPP1, ACTR1B, KCNS2, VPS50, NPRL3, C19orf44, ACTL10, BOP1, AP1S1, PSMA1, ZDHHC17, SLC66A2,
MOSMO, SOCS1, GLB1, FIP1L1, JMJD8, ARL14EP, ASNSD1, TRIM59, LRRIQ1, BEX2, CD300LG, EPHB4, SLC35A2, STRN, SSPOP, PTMS, RFT1, ZFP69, LSM2, TLCD3B, ABCB9, PAFAH2, ARHGAP26, CSPG5, FAM220A,
SYT10, METTL14, ATP6V1G2, CABYR, SLC10A4, UTP11, ATP2A3, SEPTIN9, FAM133B, CHMP4C, KIN, ACTRT3, ZNF316, PRPF31, NIPAL3, SEMA4A, LOXL4, AP4M1, TUFT1, IL5, GPR84, PDE6D, ADPGK, FNIP2, ESPNL,
FASTKD4, MZT2B, MPO, OTUD4, KDM1A, SNX11, MAN2A2, MTPAP, KIAA0930, TRIP4, THAP5, SLC25A42, RPP25L, SKIC3, MKS1, CLEC7A, RHBDD1, ZNF518B, PPIC, GRIFIN, ITPK1, UTS2B, DHRS12, ISG20, MYO18A,
ADD3, ADGRB2, LPIN3, SLC1A5, TMT1A, GRHL1, RHOF, AACS, KDM4B, VASH1, IRF7, LSG1, DHRS11, STAT1, FEN1, SAPCD2, PTDSS1, OSCAR, SUSD1, XRRA1, ZNF511-PRAP1, RAB5A, ARIH2OS, NR2C2AP, FMN1,
GALNT1, ZNF18, BTN3A1, SNRNP200, SLC31A2, AVL9, PSTK, FAN1, NUP205, SSBP2, SEPTIN8, CLPTM1, NDE1, GEMIN5, TM6SF1, TRAJ6, MOB1A, ZSWIM9, ACP2, MAP3K6, JOSD2, CDKN1C, NELFB, NOCT, FRRS1,
MBTD1, TONSL, ZNF17, ARSK, ZFAND4, DTL, OSGEPL1, DPF1, DNAJC25, PHAF1, CIRBP, UTP18, C19orf25, TBC1D14, GET3, CHMP1A, MYO1D, LSP1, CDADC1, LRPAP1, GALM, TEAD2, SPOCD1, MDN1, ABT1,
PIGH, S100A13, ITGB6, ZNF205, RHBDL1, MRPL37, TAX1BP3, TRIM61, TEX52, GOT2, VPS26B, SWT1, MYO1C, NUP54, TRIM41, ANKRD33B, CERK, POFUT4, GTF2A2, LCMT2, COPS2, P4HB, CCDC102B, TMCC1, GBE1,
PRPF8, FOXA2, TADA1, ZNF410, SLC15A4, RAB33B, CCDC70, NVL, MISFA, EIF3K, NPTXR, NEDD8-MDP1, CAMSAP1, PLCB2, COQ2, TMEM245, MICU2, CCDC184, TNFSF12, HS3ST2, SLC26A11, SMG9, ZNF34, GIGYF1, DUSP3,
THUMPD2, LCA5L, FAM229B, SLC25A10, SAAL1, RHOBTB3, IER5, TIGD2, GOSR2, NME7, ARHGEF17, IKZF3, ROCK1, SFT2D2, MAPK1IP1L, ATG4B, SLC5A3, MNAT1, CHRNE, HLA-DPA1, CHCT1, RAB14, BORCS8, MYLIP, PSMF1,
EHMT1, NCOA3, ZMYM2, LYSMD1, ZNF563, ADD1, TRAPPC2L, POU2F1, STAU1, ZNF521, FKBP2, CENPBD1P, CDC7, TTC22, DOLPP1, UQCC4, ZNF143, LASP1, MBIP, CLEC11A, ZGPAT, RAB2B, EEIG2, SUPV3L1, RBM34,
PWP1, ELOC, AGPAT1, PRPH, LRAT, LRRC61, CYTH3, CDC27, BRD3, UROS, ZNF14, FBXW8, SLC39A3, DNAJB2, EIF2AK3, RNF20, COX18, SGTB, NFIL3, GNS, ATP5PO, GBA1, NDUFA7, ZNF875, CDCA7,
AQP6, NT5C2, ACTG1, MYO1G, KAT8, LANCL1, CIAPIN1, CD86, SMIM19, CEP68, TMEM35B, C8orf44, ZNF83, APMAP, KRTCAP2, PTPN6, MICU3, PIMREG, INPP5K, CAPG, CCDC106, C21orf91, CDH2, IPO4, WASF1,
P2RY12, PTMA, DDIT4, DROSHA, PMPCA, SMCO4, MED22, VKORC1, CHFR, RBM19, GET4, KRTAP2-4, DDX54, EML2, EOGT, PFDN4, SRSF1, EXOSC6, GATA6, VPS16, ARL15, BBS5, RPL35, CPTP, MED31,
ARHGAP11A, TOPORS, PET100, FAAH2, DTD1, INSR, LRRC37A3, ZC3H11A, NAALADL2, SALL4, ZNF707, HEATR5A, PARP3, CDIPT, TEAD3, PEAK3, TIGD5, PHF23, ZNF462, RPL21, PSMD14, CD99L2, MDH1B, MTHFD1L, LGALS1,
UBE3D, MAP3K12, UBE2F-SCLY, TARS2, GRM7, PSMC3IP, PRR3, ASB2, SLC24A1, GDF11, LBR, KLK10, ZNF624, ADGRD2, PTCD2, OLFML3, ADSS2, AZI2, FGFR1OP2, SNRPB, TOR1AIP2, NFIA, RNF138, CAMK2D, KCNK12,
CFAP107, RPGRIP1L, ZBTB47, GOLT1B, NOL6, HAUS4, NPW, EID1, VAMP7, FIG4, PTBP2, PROSER1, TTC32, SATB2, NPR2, ASB13, TMEM14C, FAM89B, ECE2, VTI1A, CRTAP, PPP2R5E, TRPM7, BEST1, SYNGAP1,
LRP6, DHPS, IER2, PPIL6, NUSAP1, SEPHS2, CFAP74, GNA13, SERPINB1, JUNB, CYB5R3, LHPP, BBS12, CLASRP, WDHD1, BFAR, OXA1L, MKRN1, EP400P1, GPT, EFR3A, SLC43A2, TMEM201, MPHOSPH6, HDAC7,
CAPN11, TBC1D23, RAB8A, GALNT12, SLBP, SLC75A1, GGCX, CPNE2, LAPTM4A, H2AC1, PDSS1, FBXO5, SNX2, ZNF555, VMA22, CEP20, CALCOCO1, CAPRIN1, SEC24B, P4HA1, PAFAH1B1, TBXA2R, TIMP1, B9D1, SDF2L1,
VPS26A, MICU1, UBALD2, SIGLEC8, CTDSPL2, TMCO4, SCLY, BRCA1, SARS1, SF3B5, PLAT, UACA, ESYT1, UBE2G1, INTS7, SMARCA4, GNAS, SBK3, FOXK2, ENGASE, CCDC77, KRABD3, ALDH6A1, RPS11, RNF26,
GALT, ELK1, MIDN, PYGO2, SNAP47, KIF18A, PSME1, ZSWIM4, RNF213, TRADD, CDC40, IKZF1, TBC1D22A, RGL1, KCNAB2, CNP, CDC37L1, ATP5PF, NCF4, TRPC1, NCOR2, POLH, RNF114, WHAMM, TGOLN2,
TFIP11, CD93, CBL, TNNT3, SCG3, THAP6, RPUSD1, ZNF391, FAM168B, ZNF347, SRSF4, DYNC1I2, RGS10, CYTIP, CNRIP1, RUSF1, KDM4A, KANTR, MRPL35, SMIM10L2A, CEP295, NDUFS1, PIGV, DORIP1, PACSIN2,
MT1X, PRR5-ARHGAP8, SIX4, ADAM8, SLC25A38, VWA8, MTSS2, POLDIP2, FKBP3, NKAIN1, CLDN12, INTS4, SPRYD7, DDX49, RPS6KA3, KRT8, BEST3, EGFL7, WBP1L, HEMK1, TP53, B4GALT6, KHK, P4HTM, ELF2,
PRMT7, SLC39A1, SCRN2, MST1, KHDRBS3, ZNF485, POMK, PRCC, GTF2E2, SELENOK, CPD, EBF1, ANKFY1, CHST14, TMEM164, PTGES2, ZNF784, TMEM126A, PKIB, BET1L, MRPL51, GPR20, FCGR2A, ZNF283, TTLL3,
ISYNA1, ITGAV, CCDC191, CLDND2, RFX5, RPL26L1, CFAP97D1, U2AF2, TRIM23, ALKBH4, SOX8, PBK, KCNQ4, TMEM100, MS4A14, CSNK2A1, KRR1, COG2, ZFAT, NCK1, ATP6V1A, MIOX, PARS2, ATRAID, CYP4V2,
RASAL1, MXI1, SLC4A7, SUPT16H, RASA1, OTUB1, KCNK7, GPT2, MIS12, SLC25A6, FGFR3, MYBPC3, DDHD2, THBS4, KRIT1, RBFA, SMIM20, IFNGR1, ERCC1, KRAS, WAPL, TRAIP, AK1, FAM161B, ARHGAP25,
ADCY1, CFAP299, ZNF778, PDXP, ISY1, ZDHHC20, MAEA, SOX7, CYB561A3, PREB, PSMD13, FLNB, C1QL4, POLR1F, ATP5MC2, IGHJ6, SIX5, DIO1, FNDC10, GPR132, C8orf88, POFUT2, GRAMD2A, SMIM12, ZNF777,
SMPD4, NELFE, FOXL1, BATF2, LRRC14, TM7SF3, CCDC78, SLC20A2, CLSTN1, ZNF134, CYFIP1, STAT5B, ZFP30, ZNF222, FUBP3, TFAP4, PTP4A2, FMO4, LDLRAP1, GAB1, ITFG2, AMMECR1L, VLDLR, CNN2, TMCO1,
MAG, COL18A1, PABIR3, LNPEP, GMDS, VPS28, TPRG1L, IQGAP1, LDAF1, CEBPA, CSNK2B, BCAR3, CCDC87, CCNJ, DDHD1, TMEM243, RAB3B, CBX6, FAAP24, DDX52, NAF1, ME1, ZNF566, GPR18, TBC1D31,
PPP2R3B, TAF5L, HSH2D, TOMM40L, MLLT1, CIMAP1C, PNRC2, RGS5, ZNF749, LIN7C, TUBB6, MECP2, PCNX1, SURF1, ALKBH2, HESX1, CDC50A, BAG1, HPS4, CCDC134, BNIP3, FAM185A, SKI, TGFBR1, HDAC5,
SMG5, ATP13A1, RPS13, CLUL1, CAPNS1, CRYZ, IL18, HSPB9, MRPS18A, MRPL41, GAB3, NTSR2, MAGT1, SORT1, CHMP3, FAM43A, PDGFA, RBM23, USF2, TTC3, FBXL12, EMSY, HSF2, NOL9, TOP3B,
SNAPC1, CMTR1, APBB2, LPCAT3, DST, COA3, CLCN7, APBA1, USP6NL, SETD2, PGS1, CSTF2, CTNNBL1, ERLIN2, ZC3H6, TMEM265, NDUFA10, IMMT, PDCD1, ZNF638, PSME3, DMXL2, NAT14, ERO1B, MORN4,
RINT1, DVL2, TRDMT1, PTK2, TMEM80, ABHD18, ZNF623, FRMD8, CEACAM7, CHMP7, PPP1R8, INCA1, ADAMTS3, PPP2R2A, ZBTB48, RTEL1-TNFRSF6B, ANKH, TXN, ATP5MJ, GPR37, CLTB, RBBP5, CA2, HSD17B7, TIMM13,
SCAMP2, CLEC4C, RMC1, UNC5A, MED19, KGD4, ANTXR2, PPIG, ATOSB, PTPN22, PANK4, TTLL4, STT3B, PGM2L1, MXD3, ZSCAN30, KIAA0040, CNOT12, SETD1A, PAICS, TEX54, CRAT, WDR82, IPO11, CHPF,
NUCB2, SCMH1, COMMD1, FBXO28, CHUK, ZNF251, SMG6, IGSF22, CNR2, BRCC3, STK16, DZIP1L, CENATAC, FUT4, BBOF1, HERC5, TBCD, KICS2, RPL7, SIRT6, MTX1, PRDX6, VTCN1, GNB1, RNASE4,
YY1, CASK, CD59, MTERF4, SOCS2, CIT, IL20, CORO1C, POLM, KDM2B, IGLV3-12, ZNF160, PGBD2, ABCD3, EVI2B, EHD4, LSM14A, ZBTB2, CEP95, ZNF321P, CEACAM5, C1orf52, NOL7, TIMM29, LPGAT1,
IKBKB, RFC5, SPRY1, H2AC4, PRKAR2B, KASH5, RANGAP1, TMEM161A, ZBTB25, MSH4, VPS51, RHPN1, ZNF341, UBE4B, LIPH, RND2, HM13, ATAD1, YY1AP1, AFG3L2, PEX11G, PML, TPM3, ZNRF3, ARL2BP,
KLF1, GDI1, GPR108, TRAJ27, DHX57, ADRB1, WSB2, IGLV9-49, OSR2, CREBZF, CTNS, CSRNP2, PIN4, TMEM63B, CSNK1D, RCN3, SLC2A4, FBXW2, TRIM54, RPAP3, SMNDC1, PKP2, JAGN1, AGO4, TOMM20,
UBE2A, RPS5, GTF3C3, PDCD2, MTERF2, MORC3, DYRK4, TRGV3, CEP112, ZFTRAF1, WDR73, ENKUR, EMC6, PJVK, CCT6A, SCYL2, DDX28, FRMD6, CDK13, MYT1, ATAD5, FAM180B, NDUFA8, INPPL1, WDR20,
CENPO, SAE1, FBXL13, SLC35E2B, MYBL2, COX10, ADD2, YIF1A, GNPTG, FAM3A, PSMB8, TMEM138, MCRIP2, BAP1, RHOQ, GPX5, ANAPC11, PGAP1, PI4KB, INTS2, SULT2A1, COMMD9, PMM1, PLAGL2, CTDNEP1,
FKBP7, CFAP20DC, CAMTA1, GSS, HTD2, TTF2, ZNF687, STIM1, ALDH1A2, SSX1, ADA, UTP25, BORA, NEU3, CDC23, FBXO24, OGFOD2, ZDHHC12, PHF10, ECHDC3, TMCC2, KDM3A, OCEL1, HLA-DRB1, SCYGR10,
ZCCHC24, CCDC142, SESN3, ZNF592, DDX23, ZBED1, NTAN1, MBD2, SPRY2, CDC42BPG, CIAO2B, TBL1X, RAB13, SULF2, RTTN, CSE1L, C5orf34, ALDH2, OPA1, FKBP9, OOSP1, CRELD1, RAB4B, TRIT1, RPS7,
TMEM231, SAT1, ZNF227, RPL38, BSN, PCLO, PABPC1, DALRD3, RERE, MYPOP, GPR34, TOP2A, POU3F1, CAB39L, HSDL2, CXorf65, ZYG11A, TMEM132A, GFY, COX5B, MS4A2, CD40, SLC13A3, HK2, MGAT3,
NDUFAF8, SCRT1, CCDC159, SOX12, SOCS4, CYBC1, GABPB2, UQCRB, LRP10, AFF4, UBAC1, VPS4B, ADAP2, SAT2, RAI14, C2orf68, CEP192, FBXO3, UFSP1, NTAQ1, ALKBH1, DRG2, S100Z, SLC39A11, PIK3AP1,
TRAJ10, DIAPH1, ZSWIM3, TTC27, TUBB3, ETS1, ABHD17B, APOM, HECTD4, NAA25, PSPC1, ATP1B3, MOCOS, PAQR9, SPATA31H1, TRIP10, TLR6, GBP6, OSBPL11, NSMAF, NDUFB4, PHF3, SART1, RCOR1, GIN1,
SLC34A1, SAP130, MEF2A, KRTAP2-3, TOP6BL, PFDN6, CCDC85A, ATXN7L3, LHFPL4, NIN, DCP1A, ELL, RAB32, LCN12, KLHL18, YOD1, S100A3, VPS35, SMPD1, RNF225, ZCCHC17, LRRC36, ERGIC3, RALGAPB, KIZ,
DEPDC1, CITED2, SRD5A1, CIRSR, SNTA1, CDHR2, N4BP2, EIF4G2, FUZ, ZNF891, POLE4, ZNF165, SLC35G6, ZNF331, PITPNM3, CISD3, UBE2B, EXOC7, DEGS1, SUN1, MS4A13, PPIL4, RCC2, YBX2, ELF4,
HYPK, SCAF4, TPD52L1, TMEM167B, MRPS17, EGF, FAM117A, ACVR1, PRELID3A, KRTAP10-5, SMC3, POLR2D, MTNAP1, IVL, GINS3, UBOX5, TMEM91, MINDY4, RPS27, ZPR1, SELENOH, SFTPA1, GLI2, QRSL1, POFUT1,
FBXW9, ZNF490, CNIH3, COX16, BLCAP, ADRM1, NAA50, NTN5, ANKRD2, ZFAND6, ALYREF, ZNF44, C2CD4B, GDE1, SCN5A, MUL1, TBCE, ZNF862, TUBA4A, POLR3K, IL10RA, RBM18, FBXO43, TADA3, RPUSD2,
EWSR1, IL6R, CYP1A1, HDIP1, PLXNB1, SHMT1, DCAF4L2, CCDC28A-AS1, TSR3, MCL1, PRKACB, SMG8, H2BC26, TLE2, TCIRG1, COQ6, MAP1B, MAD2L1, LRSAM1, GLUL, TTC9B, TRAJ53, DDR2, THOC2, CCDC59,
NSL1, IL11, LINGO1, AKAP10, FNBP1L, CARINH, DEPTOR, SMG7, SYCN, ZNF493, TRAF5, DGKE, NOP16, NAAA, PKLR, CHD9, ZFAND2B, TRIM33, SYCE2, DXO, CHMP2A, LAGE3, KCTD14, ZNF395, HACD1,
SACK1D, ZNF37A, C1orf56, MCEE, ATF4, SPI1, PSMB5, FBXO44, SMARCC2, RSPH6A, PGBD5, FOXJ1, GOLT1A, HES1, MTG2, SFT2D1, USP39, ZYX, MRPS9, SLFNL1, MTRES1, SLC38A10, ZNF442, TMPRSS13, TFAM,
WHRN, SPRED1, MLH1, FKTN, EFHC2, LHX6, ACER2, LINGO3, IL23A, DNM1, OXSM, GSPT2, UROD, FBXO17, MTCH2, NPC1, PTOV1, ADGRB3, HCFC1R1, HDAC6, SMPDL3B, PARD6A, THTPA, SYCP2L, IL9R,
ELOVL6, HACE1, NOL4L, NFKBID, POMGNT1, IDI1, KCNE2, PDZD8, NOP14, IMP3, GNPNAT1, SPINT1, ANKS3, RTRAF, TUSC2, SEMA3F, SYT5, RALGAPA1, NUPR1, PLVAP, PDK3, FBXL18, BPGM, CHTF8, ZNF480,
PABPN1, DIS3L, CEPT1, SPO11, DIPK1B, PFDN1, ASH1L, PSMG2, SNUPN, ACVR1B, CAMTA2, IFIT3, STIP1, INSM2, MTFP1, MGME1, WWP2, SEPTIN6, ZNF626, TJP3, ATG10, ARHGAP1, CCDC40, DEPDC1B, CDK4,
MCCD1, EPS8, CRTC2, SFTPA2, H2AZ2, PPP4R4, MAF1, PANX2, ZFHX2, MON2, TMEM222, USHBP1, SAXO6, TZMP1, NFKBIL1, VMP1, MOB4, PIGG, MYBBP1A, PPTC7, ACSL6, TEDC2, CEMIP, PABIR2, DLG1,
ZMYND8, GPAA1, PLSCR4, GOLIM4, ARPC4, TPMT, KBTBD3, PTPN23, CNOT9, LRFN4, HROB, GATC, CEMP1, ZNF70, VPS33B, CDK19, FLOT2, M6PR, MICOS13, STX3, ZNF695, ATP1A1, EXOC1L, LIG3, LARP4,
NUDT2, SMPD2, HSPB6, GPAT3, ATP5F1D, PA2G4, LRRC28, MITD1, RBM20, PEAR1, PGRMC2, ATXN7L3B, ARRDC4, STOML1, SRGAP3, DOC2B, LRPPRC, NADSYN1, SH3PXD2B, PRORP, FAM117B, DNA2, KLK13, RAMAC, TARBP1,
LPXN, CCDC88A, GK, PKD2, ISCA2, AIRIM, CHCHD4, SRA1, CARF, POC5, FASTKD2, CBY1, TMEM154, RPL7L1, PHTF2, AKT3, MRPS33, ECM1, POP7, MPDZ, GPSM1, PPP1R7, PLIN4, THAP7, DHX15,
ZBED8L, ST8SIA4, RNF122, MPHOSPH10, CASP10, SLC4A4, GNB3, PCBD2, SLC11A2, EEF1AKMT4, GALNT7, SRGN, ZNF888, ITPRIPL2, CRTC3, MCM10, ZNF607, SUCLA2, MED23, ZNF181, SCUBE2, CDAN1, GPI, TCTN2, USP13,
NLGN2, OXCT1, NRN1, HSPA6, RNF43, RBM28, TECPR2, ZFAND5, TFDP1, MRPS10, TMEM250, IER3IP1, SIKE1, VAPA, PCK1, POLG, HYCC2, MS4A7, IFIT1, STRA6, LONRF2, PPP2R5C, PTPN4, ZNF548, CDC42SE2,
VNN2, DERA, MFN1, TSPAN4, NIFK, CBY2, C1RL, GABRE, PAX4, KBTBD8, SLC27A5, MAPKAP1, ENTPD7, CDS1, NEK11, ZNF440, PPT2, ZNF585B, ZNF772, SNN, STMP1, VPS26C, ZNF138, FAF2, PKHD1L1,
TK1, TVP23C, LPIN2, SART3, IDH3B, PPFIBP2, ZEB1, HK1, SRD5A3, TRAJ34, PRMT9, TSACC, POC1B-GALNT4, DBNDD1, ANKRD36C, GNGT1, CBLN1, PPP2CA, MED1, LSR, CDT1, MINDY1, QDPR, GRAMD2B, SLC9A6,
UBIAD1, SLC43A1, RND1, IFT27, CCN5, STK40, RNF227, GTF3C4, ZNF780B, PLEKHA1, FAM131A, LOXL2, GLUD1, DYRK2, CD68, DTYMK, HFM1, JDP2, GULP1, VPS37A, PDE9A, ESPL1, SPACDR, TSGA10, ACYP2,
ZSCAN5A, PNISR, CD14, TESMIN, MIEN1, KAT6B, HAUS2, DNAJC11, RFC1, MPHOSPH9, TYW1, TBX3, EDF1, TIGD3, TMX3, CLK3, GSTO2, NRBP1, PLA2G4F, SYNE2, ZNF599, JAK2, KNOP1, HNRNPA0, VAMP4

Transcription factor: MTA3 (metastasis associated 1 family member 3)
